# PMC10536768__F2

Organism: Homo sapiens
Source: Harmonizome dataset PFOCR Pathway Figure Associations 2024
Set type: pathway
Association: protein-pathway associations extracted from figures in published literature
Measurement: association by literature curation

Innate Immune Response to Viral Vectors in Gene Therapy (Pathway Figure Optical Character Recognition, )

Genes (9):
- CGAS (cyclic GMP-AMP synthase)
- IFNAR1 (interferon alpha and beta receptor subunit 1)
- IRF3 (interferon regulatory factor 3)
- IRF7 (interferon regulatory factor 7)
- MYD88 (MYD88 innate immune signal transduction adaptor)
- TBK1 (TANK binding kinase 1)
- TLR2 (toll like receptor 2)
- TLR4 (toll like receptor 4)
- TLR9 (toll like receptor 9)

Study: PMC10536768
Link: https://pfocr.wikipathways.org/figures/PMC10536768__F2.html
